Relations of Homo sapiens IFT46 in curated interaction databases, through Pathway Commons

IFT46 interacts with ABTB2 (BioGRID) [PMID 33961781]; ANKRD55 (IntAct/BioGRID) [PMID 26186194, 28514442, 33961781]; ARL13B (IntAct/BioGRID) [PMID 26186194, 28514442, 33961781]; BCAR1 (BioGRID) [PMID 33001583]; BICD1 (BioGRID) [PMID 28718761]; CEP128 (IntAct/BioGRID) [PMID 26638075]; CFAP184 (BioGRID) [PMID 33961781]; CLUAP1 (IntAct/BioGRID) [PMID 27173435, 29615496, 33961781]; DGKE (IntAct/BioGRID) [PMID 27173435]; DUSP16 (BioGRID) [PMID 33961781]; FBXL17 (BioGRID) [PMID 31560077]; HOOK1 (BioGRID) [PMID 28718761]; IFT172 (IntAct/BioGRID) [PMID 27173435, 33961781]; IFT20 (IntAct/BioGRID) [PMID 27173435, 33961781]; IFT22 (IntAct/BioGRID) [PMID 27173435, 33961781]; IFT25 (IntAct/BioGRID) [PMID 27173435, 35271311]; IFT27 (IntAct/BioGRID) [PMID 27173435, 33961781]; IFT52 (IntAct/BioGRID) [PMID 27173435, 33961781]; IFT56 (IntAct/BioGRID) [PMID 27173435, 33961781]; IFT57 (IntAct/BioGRID) [PMID 26186194, 27173435, 28514442, 33961781]; IFT70A (IntAct/BioGRID) [PMID 27173435, 28514442, 33961781]; IFT70B (IntAct/BioGRID) [PMID 27173435, 28514442, 33961781]; IFT74 (IntAct/BioGRID) [PMID 27173435, 28514442, 33961781]; IFT80 (IntAct/BioGRID) [PMID 27173435, 33961781]; IFT81 (IntAct/BioGRID) [PMID 26186194, 27173435, 28514442, 33961781].
IFT46 interacts with IFT88 (IntAct/BioGRID) [PMID 22939629, 27173435, 33961781]; KATNIP (IntAct) [PMID 26714646]; LCA5 (IntAct/BioGRID) [PMID 26638075]; MTDH (BioGRID) [PMID 22199357]; NIN (BioGRID) [PMID 28718761]; ODAD3 (IntAct/BioGRID) [PMID 26186194, 28514442, 33961781]; PRPF31 (IntAct/BioGRID) [PMID 27173435]; RECQL4 (BioGRID) [PMID 29229926]; SS18L2 (IntAct) [PMID 35016035]; SYT2 (BioGRID) [PMID 33961781]; TFPI2 (BioGRID) [PMID 33961781]; TRAF3IP1 (BioGRID) [PMID 33961781]; UBXN10 (BioGRID) [PMID 26389662]; ZC2HC1C (BioGRID) [PMID 33961781]; ZYG11B (BioGRID) [PMID 35674692].
IFT46 is in a complex with CLUAP1 (IntAct) [PMID 14681455, 22118932, 23945166, 26498262, 26980730, 29272450]; IFT172 (IntAct/CORUM) [PMID 14681455, 22118932, 23945166, 26498262, 26980730, 29272450]; IFT20 (IntAct/CORUM) [PMID 14681455, 22118932, 23945166, 26498262, 26980730, 29272450]; IFT22 (IntAct/CORUM) [PMID 14681455, 22118932, 23945166, 26498262, 26980730, 29272450]; IFT25 (IntAct/CORUM) [PMID 14681455, 22118932, 23945166, 26498262, 26980730, 29272450]; IFT27 (IntAct/CORUM) [PMID 14681455, 22118932, 23945166, 26498262, 26980730, 29272450]; IFT52 (IntAct/CORUM) [PMID 14681455, 22118932, 23945166, 26498262, 26980730, 29272450]; IFT56 (IntAct/CORUM) [PMID 14681455, 22118932, 23945166, 26498262, 26980730, 29272450]; IFT57 (IntAct/CORUM) [PMID 14681455, 22118932, 23945166, 26498262, 26980730, 29272450]; IFT70B (IntAct/CORUM) [PMID 14681455, 22118932, 23945166, 26498262, 26980730, 29272450]; IFT74 (IntAct/CORUM) [PMID 14681455, 22118932, 23945166, 26498262, 26980730, 29272450]; IFT80 (IntAct/CORUM) [PMID 14681455, 22118932, 23945166, 26498262, 26980730, 29272450]; IFT81 (IntAct/CORUM) [PMID 14681455, 22118932, 23945166, 26498262, 26980730, 29272450]; IFT88 (IntAct/CORUM) [PMID 14681455, 22118932, 23945166, 26498262, 26980730, 29272450]; TRAF3IP1 (IntAct/CORUM) [PMID 14681455, 22118932, 23945166, 26498262, 26980730, 29272450].